# abolished apoptotic process

Organism: Schizosaccharomyces pombe
Source: PomBase single-locus phenotype annotations

A cellular process phenotype in which programmed cell death by apoptosis does not occur. Apoptosis is a form of cell death characterized by rounding-up of the cell, retraction of pseudopodes, reduction of cellular volume (pyknosis), chromatin condensation, nuclear fragmentation (karyorrhexis), plasma membrane blebbing and fragmentation of the cell into apoptotic bodies.

Genes whose perturbation gives this phenotype (1):
- trz2 (3'-tRNA-processing endonuclease Trz2): trz2deltaMTS (partial_amino_acid_deletion, Overexpression, microscopy) PMID:30393157

Identifier: FYPO:0000375
Synonyms: absent apoptotic process; apoptotic process abolished
Parent terms: is a abnormal apoptotic process
